Organism: Drosophila melanogaster
Source: Gene Ontology annotations
Aspect: biological process
Evidence codes: IDA direct assay; IEA electronic annotation

Genes annotated directly (2):
- PCNA2 (Proliferating cell nuclear antigen 2): involved in, IDA PMID:17087725; IEA
- PCNA (Proliferating cell nuclear antigen): involved in, IDA PMID:17087725; IEA

GO term: response to methyl methanesulfonate
Any process that results in a change in state or activity of a cell or an organism (in terms of movement, secretion, enzyme production, gene expression, etc.) as a result of a methyl methanesulfonate (MMS) stimulus.
Identifier: GO:0072702
Synonyms: response to MMS
Parent terms: is a response to oxygen-containing compound
